endoplasmic reticulum-Golgi intermediate compartment (GO:0005793)
Caenorhabditis elegans, WormEnrichr library GO Cellular Component 2018

Set type: genes annotated to a Gene Ontology cellular component

Genes (19):
- copg-1 (Coatomer subunit gamma;putative coatomer subunit gamma)
- tmed-13 (GOLD domain-containing protein)
- gna-1 (Glucosamine 6-phosphate N-acetyltransferase)
- rfgp-2 (ARF GTPase activating Protein)
- ile-2 (L-type lectin-like domain-containing protein)
- gna-2 (glucosamine-phosphate N-acetyltransferase)
- sel-9 (Suppressor/enhancer of lin-12 protein 9)
- tmed-4 (GOLD domain-containing protein)
- sft-4 (Surfeit locus protein 4 homolog)
- tmed-12 (GOLD domain-containing protein)
- yif-1 (Protein YIF1)
- C26C6.9 (GOLD domain-containing protein)
- sec-22 (Vesicle-trafficking protein SEC22b)
- Y47G6A.7 (Sugar phosphate transporter domain-containing protein)
- tmed-1 (GOLD domain-containing protein)
- ile-1 (L-type lectin-like domain-containing protein)
- ergi-1 (Endoplasmic reticulum-Golgi intermediate compartment protein 1)
- tmed-3 (GOLD domain-containing protein)
- tmed-10 (GOLD domain-containing protein)
